# gamma-butyrobetaine dioxygenase activity

Organism: Macaca mulatta
Source: Gene Ontology annotations
Aspect: molecular function
Evidence codes: IBA biological aspect of ancestor; IEA electronic annotation

Catalysis of the reaction: 2-oxoglutarate + 4-(trimethylammonio)butanoate + O2 = carnitine + CO2 + succinate.

Genes annotated directly (1):
- BBOX1 (gamma-butyrobetaine hydroxylase 1): enables, IBA; IEA

Identifier: GO:0008336
Synonyms: g-butyrobetaine dioxygenase activity; gamma-butyrobetaine,2-oxoglutarate dioxygenase activity
Parent terms: is a 2-oxoglutarate-dependent dioxygenase activity
